# insulin-like growth factor binding

Organism: Xenopus laevis
Source: Gene Ontology annotations
Aspect: molecular function
Evidence codes: IDA direct assay; IEA electronic annotation; ISS sequence or structural similarity

Binding to an insulin-like growth factor, any member of a group of polypeptides that are structurally homologous to insulin and share many of its biological activities, but are immunologically distinct from it.

Genes annotated directly (1):
- igf1r.S (insulin like growth factor 1 receptor S homeolog): enables, IDA PMID:1847619; ISS

Genes annotated directly: enables, IEA (13):
igfbp1.L, igfbp1.S, igfbp2.L, igfbp2.S, igfbp4.L, igfbp4.S, igfbp5.L, igfbp5.S, igfbpl1.L, kazald1.L, kazald1.S, mig30.L, mig30.S

Identifier: GO:0005520
Synonyms: IGF binding
Parent terms: is a growth factor binding
Child terms with annotated genes: insulin-like growth factor I binding (1); insulin-like growth factor II binding (1)
